Organism: Homo sapiens
Source: ChEA3 tissue library, osteoblast
Content: genes co-expressed with the factor in samples of this tissue

Co-expressed genes (300):
ZBTB44, MKLN1, PLEKHM3, RB1CC1, JMY, FBXO25, ARHGAP12, TDRD3, AGGF1, AFTPH, ATG14, ANKRD12, ZFYVE9, HBP1, PPM1A, CYP1B1, TANK, MIER1, PAN3, NCOA2, ELK4, ZXDB, NSMAF, ZBTB41, ARIH1,
XRN1, AHR, IL6ST, RASGEF1B, ARNT, ZNF615, AL356053.1, CREBRF, FRS2, RBMS3, PCMTD1, ZBTB37, ACAP2, TOGARAM1, ZNF529, CARD6, CREBL2, APOL6, SPG11, TBC1D5, ZNF638, SNX13, SNX9, LPIN2, OSMR,
UBR2, TOR1AIP1, PHC3, ZNF329, SNX29, ZNF264, DMXL1, ATMIN, PRKAR1A, SNRK, MARCHF8, TNKS, FBXL4, PSD3, BRD10, PIKFYVE, EBF1, FGF14, RAP2A, TUT7, SETX, DENND4C, FBXL20, USF3, FCHO2,
RBM43, STXBP5, KIF27, HECA, PCNX2, SERAC1, DSTYK, KCTD18, ZC3H11A, ZBTB1, RALGAPA1, ZNF148, ZNF33A, ZFYVE16, ZFX, ATOSA, PSEN1, CHIC1, FMO5, PTPN4, ZNF652, TRAPPC8, KANSL1L, NBR1, VPS8,
ZXDA, MLH3, BLTP1, VPS13D, EPC1, SBF2, CTSO, ZNF570, ANKRD10, ATG2B, SWT1, TRPM7, GCC2, PAPOLG, MAF, RC3H1, ZNF559, FZD5, EFCAB6, GPATCH2, MBD5, JMJD1C, NR1D2, ZYG11B, DCUN1D1,
KMT2E, CPLANE1, NOTCH2, TCP11L2, BROX, KMT2C, ADAM17, ZNF717, BMI1, LRRC37A16P, BTBD8, BRWD1, KRIT1, DENND4A, ZNF844, RUFY3, ZNF525, DDX50P1, ATF2, DST, KIAA1143, ZNF708, VCPIP1, CEP162, INO80D,
MAP3K2, SPPL2A, EXOC4, PALS2, USP34, ERICH3, HIPK3, CCDC144BP, ELF2, MPDZ, TRIM4, TOPORS, TENT2, RNF13, MED13, HECTD1, SOX4, RAB11FIP1P1, ATP6V1A, METTL21EP, CTD-2245F17.3, SCYL3, WDFY3, ZNF91, LRBA,
SESTD1, ARHGEF12, DNAJC13, ZBTB20, SPTLC3, VPS13B, TBCK, BRAF, PEX1, DENND2C, DDHD1, EFCAB7, VPS4B, TP53INP1, MINDY4, BICC1, HSPE1P26, TMX4, ZNF780B, RAPGEF2, SETBP1, GABPA, ESR1, CNOT6L, ZNF333,
WDR48, ARHGAP5, RP11-39E3.4, DIS3L, USP24, ARHGAP32, TK2, RESF1, CACUL1, CEP85L, BCKDHB, EPS15, ZNF436, MORC3, PTPRG, WASHC4, UBN2, SLFN5, ZNF181, CBLB, CLEC2D, ANKIB1, SMAD4, BAZ2B, ZKSCAN8,
RP11-15E18.5, RIMKLBP2, RP11-632K20.7, INSR, ZZZ3, EPC2, THUMPD1, TMEM106B, MYO9A, TTBK2, LCA5, SPATA6, PYGO1, MCC, SLC30A7, ATM, GOLM2, ANGEL2, SPIN1, PIAS2, ZBTB43, KIFAP3, STX17, ULK2, CARF,
CLIP4, UBR5, NDUFAF4P4, CEPT1, IRX6, ASH1L, DPY19L1P1, KRR1, EFR3A, RLIM, ABCA5, LRIG2, TENT5A, SAMD8, ZNF510, USP9X, MYO1E, NOTCH2NLA, RNMT, IFT70A, GLIPR1L1, SMIM14, TRIM33, TMEM67, TEX35,
SLC38A6, SLC66A3, ZNF354C, DOP1A, POFUT3, ZKSCAN1, ZNF417, NEK11, DHX32, ADD3, TRPS1, BBS12, PHACTR3, SHPRH, ZNF37A, CMTR2, SAMTOR, RNF103, FUCA1, TULP4, IFT38, SLC39A9, FBXL3, RNF169, ZNF624

Transcription factor: ZNF350 (zinc finger protein 350)
